Organism: Homo sapiens
Source: Harmonizome dataset PFOCR Pathway Figure Associations 2024
Set type: pathway
Association: protein-pathway associations extracted from figures in published literature
Measurement: association by literature curation

Genes (8):
MTOR, JAK2, JAK1, PTPN2, STAT1, SOCS1, EHBP1L1, SOCS3

Gene set: PMC10539948__F1
IFNG signalling pathway (Pathway Figure Optical Character Recognition, )
Study: PMC10539948
Link: https://pfocr.wikipathways.org/figures/PMC10539948__F1.html
